mitotic chromosome condensation
Arabidopsis thaliana, Gene Ontology annotations

The cell cycle process in which chromatin structure is compacted prior to and during mitosis in eukaryotic cells.

Identifier: GO:0007076
Parent terms: is a chromosome condensation; is a mitotic cell cycle process; part of mitotic sister chromatid segregation
Aspect: biological process
Evidence codes: IBA biological aspect of ancestor; IEA electronic annotation; IMP mutant phenotype

Genes annotated directly (4):
- AT1G03290 (ELKS/Rab6-interacting/CAST family protein): involved in, IBA
- ATSMC2 (Structural maintenance of chromosomes (SMC) family protein): involved in, IBA; IEA
- SMC2 (structural maintenance of chromosomes 2): involved in, IBA; IEA
- SMC3 (structural maintenance of chromosome 3): involved in, IMP PMID:16482433; IBA

Genes annotated directly: involved in, IEA; IBA (4):
- AT3G57060 (binding protein)
- AT4G15890 (binding protein)
- EMB2656 (ARM repeat superfamily protein)
- EMB2795 (condensin complex subunit)
